# Brain - Amygdala Male 50-59

Organism: Homo sapiens
Source: Enrichr library GTEx Tissues V8 2023
Set type: genes expressed above or below average in a tissue or tissue sample
Resource: https://gtexportal.org/home/

Up-regulated or higher (100):
- LHFPL3 (LHFPL tetraspan subfamily member 3)
- OPALIN (oligodendrocytic myelin paranodal and inner loop protein)
- BCAN (brevican)
- MTURN (maturin, neural progenitor differentiation regulator homolog)
- SLC25A18 (solute carrier family 25 member 18)
- OCM (oncomodulin)
- COX6A1 (cytochrome c oxidase subunit 6A1)
- C1QL2 (complement C1q like 2)
- TFAP2D (transcription factor AP-2 delta)
- TNR (tenascin R)
- SLC38A8 (solute carrier family 38 member 8)
- DSCAM (DS cell adhesion molecule)
- ETNPPL (ethanolamine-phosphate phospho-lyase)
- HIPK2 (homeodomain interacting protein kinase 2)
- KIF5C (kinesin family member 5C)
- NECAB2 (N-terminal EF-hand calcium binding protein 2)
- HMX1 (H6 family homeobox 1)
- PCDH15 (protocadherin related 15)
- CPNE6 (copine 6)
- CTNND2 (catenin delta 2)
- GPM6A (glycoprotein M6A)
- LHX2 (LIM homeobox 2)
- NCS1 (neuronal calcium sensor 1)
- SCD5 (stearoyl-CoA desaturase 5)
- PLPPR1 (phospholipid phosphatase related 1)
- MEIS3 (Meis homeobox 3)
- SFXN5 (sideroflexin 5)
- AIFM3 (AIF family member 3)
- NANOS3 (nanos C2HC-type zinc finger 3)
- SLC1A2 (solute carrier family 1 member 2)
- MT3 (metallothionein 3)
- ACBD7 (acyl-CoA binding domain containing 7)
- NPAS3 (neuronal PAS domain protein 3)
- NCAN (neurocan)
- DLL3 (delta like canonical Notch ligand 3)
- NTSR2 (neurotensin receptor 2)
- SOX1 (SRY-box transcription factor 1)
- TRIL (TLR4 interactor with leucine rich repeats)
- CSPG5 (chondroitin sulfate proteoglycan 5)
- ALDH7A1 (aldehyde dehydrogenase 7 family member A1)
- APC (APC regulator of Wnt signaling pathway)
- KCNN1 (potassium calcium-activated channel subfamily N member 1)
- KCTD4 (potassium channel tetramerization domain containing 4)
- HDDC2 (HD domain containing 2)
- TTC9B (tetratricopeptide repeat domain 9B)
- KCNIP1 (potassium voltage-gated channel interacting protein 1)
- CDH4 (cadherin 4)
- KCNK4 (potassium two pore domain channel subfamily K member 4)
- NR2E1 (nuclear receptor subfamily 2 group E member 1)
- SYTL5 (synaptotagmin like 5)
- GAREM2 (GRB2 associated regulator of MAPK1 subtype 2)
- NTRK2 (neurotrophic receptor tyrosine kinase 2)
- AMZ1 (archaelysin family metallopeptidase 1)
- PCDH11Y (protocadherin 11 Y-linked)
- GDF11 (growth differentiation factor 11)
- TSPOAP1 (TSPO associated protein 1)
- ELFN2 (extracellular leucine rich repeat and fibronectin type III domain containing 2)
- PHACTR3 (phosphatase and actin regulator 3)
- CPLX2 (complexin 2)
- NKAIN3 (sodium/potassium transporting ATPase interacting 3)
- FBXO2 (F-box protein 2)
- MLC1 (modulator of VRAC current 1)
- SNCG (synuclein gamma)
- STUM (stum, mechanosensory transduction mediator homolog)
- KIF5A (kinesin family member 5A)
- FAM181B (family with sequence similarity 181 member B)
- TMEM160 (transmembrane protein 160)
- DOK6 (docking protein 6)
- PTPRZ1 (protein tyrosine phosphatase receptor type Z1)
- DEAF1 (DEAF1 transcription factor)
- FAM107A (family with sequence similarity 107 member A)
- STOX1 (storkhead box 1)
- PALM (paralemmin)
- MYRIP (myosin VIIA and Rab interacting protein)
- FXYD7 (FXYD domain containing ion transport regulator 7)
- RASL10A (RAS like family 10 member A)
- RAPGEF4 (Rap guanine nucleotide exchange factor 4)
- SLCO1A2 (solute carrier organic anion transporter family member 1A2)
- MAPK8IP2 (mitogen-activated protein kinase 8 interacting protein 2)
- PAIP2B (poly(A) binding protein interacting protein 2B)
- OLIG1 (oligodendrocyte transcription factor 1)
- ENHO (energy homeostasis associated)
- OLIG2 (oligodendrocyte transcription factor 2)
- SOX2 (SRY-box transcription factor 2)
- LUZP2 (leucine zipper protein 2)
- SHANK1 (SH3 and multiple ankyrin repeat domains 1)
- MAP4K4 (mitogen-activated protein kinase kinase kinase kinase 4)
- NSMF (NMDA receptor synaptonuclear signaling and neuronal migration factor)
- SLC6A1 (solute carrier family 6 member 1)
- CAMK2N1 (calcium/calmodulin dependent protein kinase II inhibitor 1)
- WNT7A (Wnt family member 7A)
- TFPT (TCF3 fusion partner)
- CTNNA2 (catenin alpha 2)
- HSD11B1L (hydroxysteroid 11-beta dehydrogenase 1 like)
- FEZF2 (FEZ family zinc finger 2)
- LRRC3B (leucine rich repeat containing 3B)
- OTOL1 (otolin 1)
- B3GAT1 (beta-1,3-glucuronyltransferase 1)
- UNC13C (unc-13 homolog C)
- RIMS2 (regulating synaptic membrane exocytosis 2)
